Organism: Drosophila melanogaster
Source: Alliance of Genome Resources curated wild-type expression

Genes expressed here (1):
- tll (tailless): (embryonic stage 10, in situ reporter) PMID:12835380; (embryonic stage 11, in situ reporter) PMID:12835380

Structure: Ppd12 neuroblast
Neuroblast 12 of the dorsal posterior protocerebrum.
Identifier: FBbt:00005938
Parent terms: is a dorsal posterior protocerebral neuroblast
